# CTPase activity

Organism: Bos taurus
Source: Gene Ontology annotations
Aspect: molecular function
Evidence codes: IEA electronic annotation; ISS sequence or structural similarity

Catalysis of the reaction: CTP + H2O = CDP + H+ + phosphate. May or may not be coupled to another reaction.

Genes annotated directly (2):
- ENTPD1 (ectonucleoside triphosphate diphosphohydrolase 1): enables, ISS; IEA
- NTPCR (nucleoside-triphosphatase, cancer-related): enables, ISS; IEA

Identifier: GO:0043273
Synonyms: cytidine triphosphatase activity
Parent terms: is a ribonucleoside triphosphate phosphatase activity
